Organism: Homo sapiens
Source: DSigDB
Evidence: approved drug, PubChem bioassay activity

Targets (13):
- NISCH (nischarin): Ki 0.01 uM; Ki 0.05495 uM
- CYP2C19 (cytochrome P450 family 2 subfamily C member 19): Potency 5.0119 uM
- CYP2C9 (cytochrome P450 family 2 subfamily C member 9): Potency 7.9433 uM
- ADRA1A (adrenoceptor alpha 1A): Ki 0.51 uM
- ADRA1D (adrenoceptor alpha 1D): Ki 0.51 uM; IC50 1.21 uM
- CYP2D6 (cytochrome P450 family 2 subfamily D member 6 (gene/pseudogene)): Potency 10.0 uM
- SLC47A1 (solute carrier family 47 member 1): IC50 33.3 uM
- ADRA1B (adrenoceptor alpha 1B): Ki 0.51 uM
- ADRA2B (adrenoceptor alpha 2B): Ki 0.03162 uM; IC50 0.083 uM; EC50 1.1749 uM
- ADRA2A (adrenoceptor alpha 2A): Ki 0.0038 uM; EC50 0.00832 uM; Ki 0.00871 uM; EC50 0.028 uM
- ADRA2C (adrenoceptor alpha 2C): Ki 0.00933 uM; Ki 0.03 uM; EC50 0.05754 uM; Ki 0.16 uM
- SLC22A1 (solute carrier family 22 member 1): IC50 22.6 uM
- HTR1A (5-hydroxytryptamine receptor 1A): Ki 3.23594 uM

Compound: clonidine
